Set: MP_DECREASED_CIRCULATING_INTERFERON_BETA_LEVEL
Species: Mus musculus
Database: MSigDB 2026.2.Mm, Mammalian Phenotype Ontology
Description: reduction in the amount in the blood of one of the type I interferons produced by fibroblasts in response to stimulation by live or inactivated virus or by double-stranded RNA with antiviral, antiproliferative, and immunomodulating activity
Exact source: MP:0008576

Members (23):
Dhx58 Trim35 Zdhhc1 Trim65 Hectd3 Mavs Lrrc8e Trim13 Cgas Polg Trim41 Usp20 Ifi204 Irf7 Usp18 Ifnb1 Lrrc55os Ddx60 Peli1 Sting1 Xaf1 Hcfc2 Zcchc3
